# oxidoreductase activity, acting on metal ions

Organism: Gallus gallus
Source: Gene Ontology annotations
Aspect: molecular function
Evidence codes: IBA biological aspect of ancestor; IEA electronic annotation

Catalysis of an oxidation-reduction in which the oxidation state of metal ion is altered.

Genes annotated directly (2):
- CYBRD1 (cytochrome b reductase 1): enables, IEA
- FRRS1 (ferric chelate reductase 1): enables, IBA

Further genes annotated to more specific terms (12):
- CYB561A3 (cytochrome b561 family member A3)
- STEAP2 (STEAP2 metalloreductase)
- FTH1 (ferritin heavy chain 1)
- CYB561D2 (cytochrome b561 family member D2)
- CP (ceruloplasmin)
- STEAP3 (STEAP3 metalloreductase)
- HEPHL1 (hephaestin like 1)
- MMACHC (methylmalonic aciduria (cobalamin deficiency) cblC type, with homocystinuria)
- HEPH (hephaestin)
- MTRR (5-methyltetrahydrofolate-homocysteine methyltransferase reductase)
- A0A8V0YWF9
- STEAP4 (STEAP4 metalloreductase)

Identifier: GO:0016722
Parent terms: is a oxidoreductase activity
Child terms with annotated genes: oxidoreductase activity, acting on metal ions, NAD or NADP as acceptor (5); oxidoreductase activity, acting on metal ions, oxygen as acceptor (5); transmembrane ascorbate ferrireductase activity (3)
